# transition metal ion binding

Organism: Gallus gallus
Source: Gene Ontology annotations
Aspect: molecular function
Further genes annotated only to more specific terms: 836
Evidence codes: IEA electronic annotation

Binding to a transition metal ions; a transition metal is an element whose atom has an incomplete d-subshell of extranuclear electrons, or which gives rise to a cation or cations with an incomplete d-subshell. Transition metals often have more than one valency state. Biologically relevant transition metals include vanadium, manganese, iron, copper, cobalt, nickel, molybdenum and silver.

Genes annotated directly: enables, IEA (10):
- APLP2 (amyloid beta precursor like protein 2)
- SNCB (synuclein beta)
- PPP1CA (protein phosphatase 1 catalytic subunit alpha)
- LOC121107581
- CRNN (cornulin)
- S100A4 (S100 calcium binding protein A4)
- LOC101751678 (trichohyalin-like)
- SNTN (sentan, cilia apical structure protein)
- ALKBH8 (alkB homolog 8, tRNA methyltransferase)
- APP (amyloid beta precursor protein)

Identifier: GO:0046914
Parent terms: is a metal ion binding
Child terms with annotated genes: iron ion binding (129); copper ion binding (35); zinc ion binding (639); nickel cation binding (3); manganese ion binding (45); molybdenum ion binding (4); mercury ion binding (2); cadmium ion binding (1); cobalt ion binding (1)
